Organism: Mus musculus
Source: miEAA, GO Annotations indirect mature

microRNAs (2):
- mmu-miR-126a-3p
- mmu-miR-126a-5p

microRNA set: regulation of mast cell differentiation (GO:0060375)
